Brown-Vialetto-Van Laere syndrome
Danio rerio, Alliance of Genome Resources disease annotations

A syndrome that is characterized by sensorineural hearing loss and a variety of cranial nerve palsies, usually involving the motor components of the seventh and ninth to twelfth cranial nerves.

Identifier: DOID:0050694
Synonyms: pontobulbar palsy and neurosensory deafness; pontobulbar palsy with deafness; progressive bulbar palsy with sensorineural deafness
Parent terms: is a sensorineural hearing loss; is a syndrome; is a progressive bulbar palsy
Child terms with annotated genes: Brown-Vialetto-Van Laere syndrome 1 (1); Brown-Vialetto-Van Laere syndrome 2 (1)
Evidence codes: IEA electronic annotation

Associated genes (3):
- slc52a3-2b (solute carrier family 52 member 3-2b): implicated via orthology, IEA based on Rift (Dme)
- slc52a3-1 (solute carrier family 52 member 3-1): implicated via orthology, IEA based on Rift (Dme)
- slc52a3-2a (solute carrier family 52 member 3-2a): implicated via orthology, IEA based on Rift (Dme)

Further genes annotated to more specific terms (1):
slc52a2
